Organism: Canis lupus familiaris
Source: Gene Ontology annotations
Aspect: biological process
Evidence codes: IEA electronic annotation

Genes annotated directly (2):
- MDFI (MyoD family inhibitor): involved in, IEA
- RIT2 (Ras like without CAAX 2): involved in, IEA

Further genes annotated to more specific terms (35):
- SRGN (serglycin)
- A0A8I3S7W7
- INSIG1 (insulin induced gene 1)
- HK1 (hexokinase 1)
- ARL2BP (ADP ribosylation factor like GTPase 2 binding protein)
- KDELR2 (KDEL endoplasmic reticulum protein retention receptor 2)
- KDELR1 (KDEL endoplasmic reticulum protein retention receptor 1)
- VPS13A (vacuolar protein sorting 13 homolog A)
- HSPA5 (heat shock protein family A (Hsp70) member 5)
- TAF8 (TATA-box binding protein associated factor 8)
- RER1 (retention in endoplasmic reticulum sorting receptor 1)
- SORL1 (sortilin related receptor 1)
- PINK1 (PTEN induced kinase 1)
- VPS13C (vacuolar protein sorting 13 homolog C)
- SUN1 (Sad1 and UNC84 domain containing 1)
- OS9 (OS9 endoplasmic reticulum lectin)
- HK2 (hexokinase 2)
- TAF3 (TATA-box binding protein associated factor 3)
- TSPO (translocator protein)
- SUPT7L (SPT7 like, STAGA complex subunit gamma)
- CCDC88A (coiled-coil domain containing 88A)
- TOPORS (TOP1 binding arginine/serine rich protein, E3 ubiquitin ligase)
- SKP1 (S-phase kinase associated protein 1)
- INSIG2 (insulin induced gene 2)
- SP100 (SP100 nuclear antigen)
- ERLEC1 (endoplasmic reticulum lectin 1)
- A0A8I3N044
- COG7 (component of oligomeric golgi complex 7)
- SYNE1 (spectrin repeat containing nuclear envelope protein 1)
- LOC609055 (protein RER1-like)
- KDELR3 (KDEL endoplasmic reticulum protein retention receptor 3)
- FREY1 (Frey regulator of sperm-oocyte fusion 1)
- ANKRD13C (ankyrin repeat domain 13C)
- SUN2 (Sad1 and UNC84 domain containing 2)
- ANK3 (ankyrin 3)

GO term: maintenance of protein location in cell
Any process in which a protein is maintained in a specific location within, or in the membrane of, a cell, and is prevented from moving elsewhere.
Identifier: GO:0032507
Parent terms: is a maintenance of protein location; is a maintenance of location in cell
Child terms with annotated genes: maintenance of protein location in mast cell secretory granule (1); maintenance of protein location in T cell secretory granule (1); protein retention in Golgi apparatus (4); maintenance of protein localization in organelle (28); maintenance of protein location in membrane (2)
